Organism: Homo sapiens
Source: Enrichr library BioPlex 2017
Set type: proteins that physically interact with the named protein or belong to its complex
Resource: http://bioplex.hms.harvard.edu/

Genes (45):
SLC61A1 CCDC59 NUSAP1 DARS2 GALNT16 LINGO2 UBA5 CCDC50 SLC5A2 SAMD7 PHACTR4 ODF2L C19orf44 THAP1 GDE1 GAPDH SLC39A11 TRIP6 KCNA10 BATF3 MEIOB HYAL4 SWSAP1 GPX8 MGST3
MAFF INSL3 SPZ1 KLRF1 ZNF684 ZC3H11D PTPN20 DCP2 CFAP46 RASGEF1B TMEM220 TRA2A DDX20 CTH PSG11 ITK NCAPD3 ZDHHC23 COQ8A FAM117B

Set: GAPDHS
